Organism: Homo sapiens
Source: Gene Ontology annotations
Aspect: biological process
Evidence codes: IBA biological aspect of ancestor; IMP mutant phenotype

Genes annotated directly (2):
- LTF (lactotransferrin): involved in, IMP PMID:12522210
- PTX3 (pentraxin 3): involved in, IBA

Further genes annotated to more specific terms (14):
APCS BRD4 CCL3 CCL4 CCL5 HDAC1 HMGA2 INPP5K JUN POU2F3 REST TARDBP TFAP4 ZNF639

GO term: host-mediated suppression of viral proces
A process in which a host organism interferes with, inhibits or disrupts a process being mediated by a virus with which it is infected.
Identifier: GO:0044793
Synonyms: negative regulation by host of viral process
Parent terms: is a host-mediated perturbation of viral process
Child terms with annotated genes: host-mediated suppression of viral transcription (13); negative regulation by host of viral glycoprotein metabolic process (2)
